# nuclear-transcribed mRNA catabolic process, deadenylation-independent decay

Organism: Mus musculus
Source: Gene Ontology annotations
Aspect: biological process
Evidence codes: IEA electronic annotation; ISO sequence orthology; ISS sequence or structural similarity

A pathway of degradation of nuclear-transcribed mRNAs that proceeds through a series of steps that is independent of deadenylation, but requires decapping followed by transcript decay, and that can regulate mRNA stability.

Genes annotated directly (2):
- Zfp36 (zinc finger protein 36): involved in, ISS; IEA; ISO
- Zfp36l1 (zinc finger protein 36, C3H type-like 1): involved in, ISS; ISO

Further genes annotated to more specific terms (5):
Cnot4, Dcp1a, Dcp1b, Edc3, Edc4

Identifier: GO:0031086
Synonyms: deadenylation-independent mRNA decay; deadenylylation-independent mRNA decay; mRNA breakdown, deadenylation-independent decay; mRNA catabolic process, deadenylation-independent; mRNA catabolic process, deadenylylation-independent; mRNA catabolism, deadenylation-independent
Parent terms: is a nuclear-transcribed mRNA catabolic process
Child terms with annotated genes: deadenylation-independent decapping of nuclear-transcribed mRNA (5)
